pheromone receptor activity
Danio rerio, Gene Ontology annotations

Combining with a pheromone to initiate a change in cell activity. A pheromone is a substance used in olfactory communication between organisms of the same species eliciting a change in sexual or social behavior.

Identifier: GO:0016503
Parent terms: is a G protein-coupled receptor activity
Aspect: molecular function
Evidence codes: IEA electronic annotation; ISS sequence or structural similarity

Genes annotated directly (2):
- ora1 (olfactory receptor class A related 1): enables, IEA; ISS PMID:17440615
- ora2 (olfactory receptor class A related 2): enables, IEA; ISS PMID:17440615
